# GO0001954 positive regulation of cell matrix adhesion

Organism: Homo sapiens
Source: miEAA, miRWalk GO mature

microRNAs (54):
hsa-let-7a-5p, hsa-let-7b, hsa-let-7b-5p, hsa-miR-1-3p, hsa-miR-103a-3p, hsa-miR-107, hsa-miR-124-3p, hsa-miR-125b-5p, hsa-miR-129-5p, hsa-miR-1303, hsa-miR-130a-3p, hsa-miR-130b-3p, hsa-miR-137-3p, hsa-miR-145-5p, hsa-miR-148b-3p, hsa-miR-155-5p, hsa-miR-16-5p, hsa-miR-185-5p, hsa-miR-191-5p, hsa-miR-193b-3p, hsa-miR-195-5p, hsa-miR-203a-3p, hsa-miR-206, hsa-miR-21-5p, hsa-miR-218-5p,
hsa-miR-22-3p, hsa-miR-222-3p, hsa-miR-23b-3p, hsa-miR-26a-5p, hsa-miR-26b-5p, hsa-miR-29a-3p, hsa-miR-29b-3p, hsa-miR-29c-3p, hsa-miR-30a-3p, hsa-miR-30b-5p, hsa-miR-30c-5p, hsa-miR-331-3p, hsa-miR-335-5p, hsa-miR-34a-5p, hsa-miR-34b-3p, hsa-miR-34b-5p, hsa-miR-424-5p, hsa-miR-425-5p, hsa-miR-449a, hsa-miR-449b-5p, hsa-miR-455-3p, hsa-miR-484, hsa-miR-505-3p, hsa-miR-542-3p, hsa-miR-615-3p,
hsa-miR-625-5p, hsa-miR-744-5p, hsa-miR-877-3p, hsa-miR-92a-3p
